PPARG (peroxisome proliferator activated receptor gamma)
Homo sapiens, ChEA3 tissue library, ovary

Content: genes co-expressed with the factor in samples of this tissue

Co-expressed genes (299):
GCOM1 GREB1L TGM4 HSD3BP2 LHCGR TRPC6 LINGO2 ST3GAL4 RUNX2 GPAT3 TECRL FDX1 TMEM200A SLC46A3 UGP2 PCOLCE2 SPHKAP C1orf141 RTL9 TNFSF11 TRPC3 CTB-50E14.5 MAP3K5 HSD3B2 AASS
SRPX TRPC1 KL RAD21L1 TCAF2P1 FHOD3 CSGALNACT1 ARHGAP20 KLHL4 ATP10D TCAF1 RDX RHOBTB1 NR5A2 ACE2 NPY2R UNC13B ARHGAP42 RAPGEF4 SFRP5 MYO1B C3orf36 GRB14 CYP51A1P2 OCRL
PLP1 JADE1 EPS8 MTMR2 ABCA6 HPCAL4 PXYLP1 FKBP5 SEMA3A SMC6 PRKCH RP11-217F16.1 RPL21P133 SLC19A2 PORCN APPL2 KIF13B CCDC172 ITGA2 GPC1 MTCO1P39 SERPINE2 PSD3 ME2 AC013461.1
FNDC4 SLCO2A1 TAB3 RP5-1055C14.6 CNTF ZFAND5 NPTX2 NOMO1 FLVCR2 CD99 HIF1A SLC47A1 NEBL HSPB3 DHCR24 CITED1 DIRAS3 PTPRH RP11-1113L8.2 AQP2 CHST3 TMEM229B IL6ST ECE1 PRKAR2B
ZNF449 HSD11B1 ACSL4 GASK1B SETDB2 CSN1S1 NOBOX OR4G11P EML5 PTGS2 ABCD3 RP11-727A23.8 ELAPOR2 RBFOX1 PPP4R4 BRINP2 USP47 ZIM2 GUCY2C PIWIL4 ELOVL5 HERC2P2 NOSTRIN BMAL1 CHST7
P3H2 WIPF3 SUN5 C9orf57 DPYSL3 SLC8A3 CXorf66 PTPRN ALDH3A2 AC004381.6 OR4G1P ACAN RP11-114F3.2 RPL17P46 GLDN PSG1 NT5C1A KRT8P42 GSTA10P RP11-748H22.1 SLC2A14 HSD17B7 CNBD1 FOSB OR7A5
CEP120 TMEM229A CLCN1 SRP68P3 ABCC12 NREP SLC6A6 CTB-16J4.1 ZNF189 SRPX2 RP11-100G15.10 SMARCA1 PHF10 PRKCA PTGES ADAMTS9 RP11-321E2.5 CES1P2 WASHC2C HELQ SORBS2 CFC1 MBOAT4 TOX2 HTR7
ANTXR2 WDR44 MEPE CH17-164J11.1 USP32P2 SCN11A GREB1 ULK2 RP11-216M21.9 RP11-815D16.1 UBE2FP1 AFF2 ZEB2 NME9 NYAP2 ARHGEF6 SAMD7 CTNNAL1 AREG RTTN ABCC11 WI2-1896O14.1 SLC9B2 PP2D1 ITPR1
MORF4L2 SPOCD1 CPNE8 CABCOCO1 COL4A3 C11orf40 EFCAB5 SLC18A2 GSTA3 PPM1E PLA2G4A GALNTL5 CPM ABCA5 HSD3BP1 STAR FSHR NF1P9 CRISP1 OTOP1 ADAM23 LRRTM3 BPI AVPI1 SUGT1P1
ELK1 ANO4 ENTPD6 LL0XNC01-37G1.2 EPB41L2 TRAV26-2 TFE3 STARD6 RAB20 ZC3H11B EXD1 GRAMD1B FMO4 LCORL GCNA HERC3 BMP3 AADAC ANKRD18A FGF12 LRRFIP2 ARMC12 ANAPC1P1 ADORA2BP1 MEP1A
USP13 NECAB2 VNN2 ADAM2 MCL1 CH17-260O16.1 GSTM3 GALNT7 MAP3K15 DCAF8L2 AMOTL1 FLRT2 PARM1 OR2F2 LIPM PLEKHH1 SCARB1 IFNE MFSD6 OVCH2 LRAT DCAF12L2 ST13P13 ANKUB1 ABHD6
RP3-477O4.5 LCN9 CUL4B NEK3 MLH3 SMIM3 FMO9P CSDC2 ATP1A1 RPL23AP53 DPP4 THBS4 CNTNAP3P2 CCDC85A ADHFE1 IL12RB2 IBTK CLEC2A GARIN4 RP1-229K20.5 FSIP1 ADGRE1 TREML3P AKAP17BP
